# [(4-{4-[4-(DIFLUORO-PHOSPHONO-METHYL)-PHENYL]-BUTYL}-PHENYL)-DIFLUORO-METHYL]-PHOSPHONIC ACID

Organism: Homo sapiens
Source: DSigDB
Evidence: text mining of abstracts

Genes named with it (18):
- PAH (phenylalanine hydroxylase): PMID 23824515, 23184127, 23021308, 22766698, 20967668
- RHO (rhodopsin): PMID 20215807, 24379013, 22087844, 20502883, 23539459
- TRAPPC9 (trafficking protein particle complex subunit 9): PMID 20594575, 21584757, 20045175, 20959091, 24958174, 20629117
- PLAT (plasminogen activator, tissue type): PMID 22820916, 22609287, 22609287, 22623267, 21493032
- PARN (poly(A)-specific ribonuclease): PMID 22468524, 23923823, 24350894, 21405079, 20572366
- HBB (hemoglobin subunit beta): PMID 20663464, 22588242, 21507059, 23868537, 24696856, 23500139
- LYZ (lysozyme): PMID 23494634, 21238640, 23205773, 21198047, 24059752
- CXCR1 (C-X-C motif chemokine receptor 1): PMID 24784683, 20101441, 21465098, 20949582, 24831836
- F9 (coagulation factor IX): PMID 21514114, 21820031, 22633423, 20716565, 22944450, 22576289
- CXXC1 (CXXC finger protein 1): PMID 19811820, 20089608, 24115406, 23953291, 21107658, 21107658
- CYREN (cell cycle regulator of NHEJ): PMID 22648532, 23412259, 20158349, 22629487, 19688290, 23041797
- THM (thymoma): PMID 20802922, 20446607, 23087306, 23249571, 23249571, 20724421
- IL6 (interleukin 6): PMID 20725970, 23602340, 20549640, 22974591, 19895882, 23808583
- PLXNA3 (plexin A3): PMID 21765101, 22306213, 20667751, 21440775, 19517184
- F3 (coagulation factor III, tissue factor): PMID 20349135, 22944450, 22623267, 23868537, 24458729, 24863320
- CFB (complement factor B): PMID 23469776, 24318173, 25079838, 24037075, 23757904, 23920150
- TFEB (transcription factor EB): PMID 23426439, 20034980, 21092583, 24477476, 23599343
- TNF (tumor necrosis factor): PMID 22807227, 20725970, 21038659, 21038659, 23021308, 20014439
